# phosphatidylinositol-3,5-bisphosphate 5-phosphatase activity

Organism: Homo sapiens
Source: Gene Ontology annotations
Aspect: molecular function
Evidence codes: EXP inferred from experiment; IBA biological aspect of ancestor; IEA electronic annotation; ISS sequence or structural similarity; NAS non-traceable author statement; TAS traceable author statement

Catalysis of the reaction: a 1,2-diacyl-sn-glycero-3-phospho-(1D-myo-inositol-3,5-bisphosphate) + H2O = a 1,2-diacyl-sn-glycero-3-phospho-(1D-myo-inositol-3-phosphate) + phosphate.

Genes annotated directly (3):
- INPP5E (inositol polyphosphate-5-phosphatase E): enables, ISS; IEA
- FIG4 (FIG4 phosphoinositide 5-phosphatase): enables, EXP PMID:17556371; EXP PMID:33098764; TAS; IEA; 1 more
- PTPRQ (protein tyrosine phosphatase receptor type Q): enables, IEA

Genes annotated directly: enables, TAS (4):
- OCRL (OCRL inositol polyphosphate-5-phosphatase)
- PIKFYVE (phosphoinositide kinase, FYVE-type zinc finger containing)
- SYNJ1 (synaptojanin 1)
- SYNJ2 (synaptojanin 2)

Complexes and other annotated entities (1):
- PtdIns(3,5)P2 regulatory complex: enables, NAS PMID:33098764

Identifier: GO:0043813
Synonyms: phosphatidylinositol 3,5-bisphosphate 5-phosphatase activity
Parent terms: is a phosphatidylinositol phosphate 5-phosphatase activity; is a phosphatidylinositol-3,5-bisphosphate phosphatase activity
